Cell type: Basophil, Skin
Species: Homo sapiens
Database: CellMarker 2.0
Cell Ontology: CL:0000767
Papers: Integrating basophil activation tests into evaluation of perioperative anaphylaxis to neuromuscular blocking agents. British journal of anaesthesia 2019 (PMID 30954238)
Tissue: Skin
Condition: normal

Marker genes (2):
- CD63 (CD63 molecule): experiment (PMID 30954238)
- ENPP3 (ectonucleotide pyrophosphatase/phosphodiesterase 3): reported as CD203c; experiment (PMID 30954238)
